Naive Thymus-Derived CD8-positive, Alpha-Beta T cell - Blood
Homo sapiens, Enrichr library HuBMAP ASCTplusB augmented 2022

Set type: marker genes of a cell type
Resource: https://hubmapconsortium.github.io/ccf-asct-reporter/

Genes (102):
- TRAV8-6 (T cell receptor alpha variable 8-6)
- PCED1B (PC-esterase domain containing 1B)
- ETS1 (ETS proto-oncogene 1, transcription factor)
- TRBV3-1 (T cell receptor beta variable 3-1)
- CCR7 (C-C motif chemokine receptor 7)
- TIGIT (T cell immunoreceptor with Ig and ITIM domains)
- GIMAP1 (GTPase, IMAP family member 1)
- SIRPG (signal regulatory protein gamma)
- IL32 (interleukin 32)
- CD6 (CD6 molecule)
- TRAV19 (T cell receptor alpha variable 19)
- SH2D1A (SH2 domain containing 1A)
- PYHIN1 (pyrin and HIN domain family member 1)
- CD27 (CD27 molecule)
- CD2 (CD2 molecule)
- TRBV7-2 (T cell receptor beta variable 7-2)
- IKZF3 (IKAROS family zinc finger 3)
- TMEM204 (transmembrane protein 204)
- AMIGO1 (adhesion molecule with Ig like domain 1)
- ZAP70 (zeta chain of T cell receptor associated protein kinase 70)
- PLEKHB1 (pleckstrin homology domain containing B1)
- TRBV29-1 (T cell receptor beta variable 29-1)
- NLRC3 (NLR family CARD domain containing 3)
- LEF1 (lymphoid enhancer binding factor 1)
- PVRIG (PVR related immunoglobulin domain containing)
- TRBV5-1 (T cell receptor beta variable 5-1)
- TRAV12-1 (T cell receptor alpha variable 12-1)
- S1PR1 (sphingosine-1-phosphate receptor 1)
- TCF7 (transcription factor 7)
- SEPTIN1 (septin 1)
- IL7R (interleukin 7 receptor)
- NELL2 (neural EGFL like 2)
- DENND2D (DENN domain containing 2D)
- IL2RB (interleukin 2 receptor subunit beta)
- LCK (LCK proto-oncogene, Src family tyrosine kinase)
- CD40LG (CD40 ligand)
- TRBC1 (T cell receptor beta constant 1)
- GZMK (granzyme K)
- SPOCK2 (SPARC (osteonectin), cwcv and kazal like domains proteoglycan 2)
- MAL (mal, T cell differentiation protein (MAL blood group))
- TNFRSF25 (TNF receptor superfamily member 25)
- TRAV4 (T cell receptor alpha variable 4)
- CD8B (CD8 subunit beta)
- TRAV17 (T cell receptor alpha variable 17)
- TRAV12-3 (T cell receptor alpha variable 12-3)
- GIMAP7 (GTPase, IMAP family member 7)
- TRBV2 (T cell receptor beta variable 2)
- CD3E (CD3 epsilon subunit of T-cell receptor complex)
- SLAMF6 (SLAM family member 6)
- TRAV21 (T cell receptor alpha variable 21)
- CD28 (CD28 molecule)
- AQP3 (aquaporin 3 (Gill blood group))
- TRAV29DV5 (T cell receptor alpha variable 29/delta variable 5)
- TRIB2 (tribbles pseudokinase 2)
- EVL (Enah/Vasp-like)
- BCL11B (BCL11 transcription factor B)
- CD96 (CD96 molecule)
- TRBV6-5 (T cell receptor beta variable 6-5)
- UBASH3A (ubiquitin associated and SH3 domain containing A)
- SCML4 (Scm polycomb group protein like 4)
- SH2D2A (SH2 domain containing 2A)
- TRBV9 (T cell receptor beta variable 9)
- ITK (IL2 inducible T cell kinase)
- KLRB1 (killer cell lectin like receptor B1)
- TRBC2 (T cell receptor beta constant 2)
- TRDC (T cell receptor delta constant)
- GZMA (granzyme A)
- LBH (LBH regulator of Wnt signaling pathway)
- SAMD3 (sterile alpha motif domain containing 3)
- CD5 (CD5 molecule)
- TRAT1 (T cell receptor associated transmembrane adaptor 1)
- TRBV19 (T cell receptor beta variable 19)
- PIK3IP1 (phosphoinositide-3-kinase interacting protein 1)
- IL24 (interleukin 24)
- ZNF831 (zinc finger protein 831)
- TRAC (T cell receptor alpha constant)
- TRAV8-2 (T cell receptor alpha variable 8-2)
- SLAMF1 (signaling lymphocytic activation molecule family member 1)
- ICOS (inducible T cell costimulator)
- TC2N (tandem C2 domains, nuclear)
- CD3D (CD3 delta subunit of T-cell receptor complex)
- GZMM (granzyme M)
- GOLGA7B (golgin A7 family member B)
- TRBV7-9 (T cell receptor beta variable 7-9)
- LTB (lymphotoxin beta)
- TRAV12-2 (T cell receptor alpha variable 12-2)
- TRAV13-1 (T cell receptor alpha variable 13-1)
- PRF1 (perforin 1)
- CAMK4 (calcium/calmodulin dependent protein kinase IV)
- FCMR (Fc mu receptor)
- SIT1 (signaling threshold regulating transmembrane adaptor 1)
- SKAP1 (src kinase associated phosphoprotein 1)
- TRAV13-2 (T cell receptor alpha variable 13-2)
- GIMAP5 (GTPase, IMAP family member 5)
- GRAP2 (GRB2 related adaptor protein 2)
- CD3G (CD3 gamma subunit of T-cell receptor complex)
- CD247 (CD247 molecule)
- TRBV20-1 (T cell receptor beta variable 20-1)
- TRAV9-2 (T cell receptor alpha variable 9-2)
- RP11-23J18.1
- THEMIS (thymocyte selection associated)
- GATA3 (GATA binding protein 3)
